Structure: eye posterior segment
Species: Mus musculus
Database: Alliance of Genome Resources curated wild-type expression
Identifier: EMAPA:36595
Parent terms: part of eye
Child terms with annotated genes: retina (4953); optic choroid (54); vitreous chamber (22); optic choroid plus pigmented retinal epithelium (254)
Aspect: anatomical structure
Further genes annotated only to more specific terms: 4955

Genes expressed here (4):
- Fzd5 (frizzled class receptor 5): (TS25, RNA in situ) PMID:8626800; (TS27, RNA in situ) PMID:8626800
- Ptn (pleiotrophin): (TS21, RNA in situ) PMID:30825522
- Ankrd11 (ankyrin repeat domain 11): (TS27, immunohistochemistry) PMID:33996804
- Mdk (midkine): (TS21, RNA in situ) PMID:30825522
